CL-416818
Homo sapiens, Probes & Drugs

Targets (4):
- TGR: biochemical pActivity 4.4
- ALDH1A1 (aldehyde dehydrogenase 1 family member A1): biochemical pActivity 4.4
- HIF1A (hypoxia inducible factor 1 subunit alpha): biochemical pActivity 5.0
- RORC (RAR related orphan receptor C): biochemical pActivity 4.55
